Transcription factor: ZNF490 (zinc finger protein 490)
Species: Homo sapiens
Database: ChEA3, GTEx co-expression library
Content: the 300 genes whose expression follows the factor's most closely across GTEx samples

Co-expressed genes (300):
ZNF557, ZSWIM3, TTC9C, MOB3A, ARID3A, NAIF1, MED18, CLP1, FADD, TMPPE, LAT2, GTF2H2C, ASB7, TRIM34, BCDIN3D, TIRAP, ZBTB3, RAB8A, RINL, NMI, DOK1, BATF, SWSAP1, TASL, SNX11,
RAC2, VMA12, ZNF669, TRIM21, TOP3A, CXorf38, LINC00528, PTPN6, TLR6, NME6, GPR132, PIK3CD-AS1, KLLN, NCF1C, ZNF230, CORO1A, LINC01547, GRB2, ZNF701, CD53, VHL, LMNB1, NCF1, PIGB, PIK3CD,
BTK, SASH3, B9D2, ST3GAL2, SNX20, SMCR8, SP110, SOWAHD, ICAM3, NSUN3, PTPN22, IL10RB, SLC7A6OS, SCLT1, LINC01410, TTI2, CARD8-AS1, EXO5, ARHGDIB, QTGAL, IGFLR1, APBB1IP, ARHGAP30, ARL11, ASTE1,
USP10, ZNF319, GEMIN7, AP5B1, WRAP53, CENPBD1P, TIPE2, GCC1, NCF1B, ZNF93, FAAP24, SMG8, BACC1, STK4, DOK3, TREML2, CDC123, TRIM25, LYN, TLR9, HPS6, C16orf54, ZNF79, IRF2, RNF113A,
LCP1, RGS19, ISY1, MYD88, LINC00877, GPR65, CIDEB, MRPL53, DCLRE1C, CRLF3, S1PR4, VAV1, APAF1, APOBEC3F, TNPO3, ZNF619, PIK3CG, CSTF1, BLOC1S3, MSL3, DHRS13, RBBP5, NRBF2, LAPTM5, ST20,
GPSM3, PFKFB4, FERMT3, MICB, TLR1, TSPOAP1-AS1, SCIMP, AIM2, ARPC1B, CHTF8, RAMAC, ALKBH4, VIPAS39, PLCG2, PTAFR, SERPINE3, ARSG, ZNF780A, WAS, GMIP, VIM-AS1, LY86, RMI1, CSK, LPXN,
SELPLG, CYBC1, COTL1, CWF19L1, TOR1A, NIN, HCLS1, LINC01841, VPS9D1-AS1, PEAK3, DOCK2, SPATA1, CPPED1, MX2, ZNF526, FRAT1, SHKBP1, CYB5R4, A1BG-AS1, FUT7, P2RY8, NLRP12, GRK6, APOBEC3B, RASGRP4,
PSMB9, ZSCAN16, C14orf93, GEMIN7-AS1, CEACAM21, NLRC4, GMEB1, CGAS, PUS10, ZNF18, COP1, XKR8, APOBEC3G, PANK2, GNL3L, POU2F2, EVI2B, ZNF101, HCK, GPR141, PIK3AP1, CD48, PGBD4, RPS6KA1, C19orf38,
NRROS, LILRA2, HELB, GIMAP2, BAX, RNASET2, TBCC, RHOG, IRAG2, SIT1, TMEM60, BIN2, FRAT2, ZNF341, SYK, SRBD1, IGSF6, NCF2, NCF4-AS1, MGAT2, MSRB1, IFNAR2, LHX4, GRAP, CKLF,
NFE2, VCPIP1, IL2RG, SIRPB2, PIGBOS1, TNFRSF10C, ATG7, NCF4, SIGLEC9, TACC3, TPK1, NFAM1, CCDC142, FPR1, ZBTB34, GNAT2, CFP, STK16, ZNF155, ZBTB24, PPP1R3D, CDC40, NIPA2, NUDT5, IL17RA,
LSM6, ELOA-AS1, GAPT, GLT1D1, MYO1G, EXOSC3, USB1, BORA, SLFN12, ZNF222, GMFG, KTI12, HAUS8, RFT1, ZDHHC18, KIAA0825, TNFRSF9, RNF111, ALOX12-AS1, MEF2B, MAD2L1BP, PYCARD, MILR1, ARMC7, ABT1,
TBXAS1, NCKAP1L, FGD3, ADCY7, ACAP1, ZNF581, SPI1, ZNF746, TMEM260, FGR, SUPT4H1, LIMD2, NOP10, CLEC4A, PPCDC, CEACAM4, SLAMF6, IL27RA, ST8SIA4, ZNF264, DCLRE1B, DLEU2, HCG27, XPO6, UBL7-DT
